Gene set: Achalasia
Species: Homo sapiens
Database: Enrichr library Jensen DISEASES
Set type: genes associated with a disease
Resource: http://diseases.jensenlab.org/

Genes (11):
- KANTR (KANTR integral membrane protein)
- GAST (gastrin)
- POMC (proopiomelanocortin)
- SEMA5A (semaphorin 5A)
- MC2R (melanocortin 2 receptor)
- NOS1 (nitric oxide synthase 1)
- NNT (nicotinamide nucleotide transhydrogenase)
- AAAS (aladin WD repeat nucleoporin)
- GUCY1A1 (guanylate cyclase 1 soluble subunit alpha 1)
- ATP4A (ATPase H+/K+ transporting subunit alpha)
- WWOX (WW domain containing oxidoreductase)
